Organism: Xenopus laevis
Source: Alliance of Genome Resources disease annotations
Evidence codes: IEA electronic annotation

Associated genes (15):
- slc7a5.S (solute carrier family 7 member 5 S homeolog): marker via orthology, IEA based on SLC7A5 (Hsa)
- kdm6a.S (lysine demethylase 6A S homeolog): implicated via orthology, IEA based on KDM6A (Hsa)
- ntrk3.L (neurotrophic receptor tyrosine kinase 3 L homeolog): implicated via orthology, IEA based on NTRK3 (Hsa)
- kmt2c.S (lysine methyltransferase 2C S homeolog): implicated via orthology, IEA based on KMT2C (Hsa)
- tp53.L (tumor protein p53 L homeolog): marker via orthology, IEA based on TP53 (Hsa)
- xrn2.L (5'-3' exoribonuclease 2 L homeolog): implicated via orthology, IEA based on XRN2 (Hsa)
- ntrk3.S (neurotrophic receptor tyrosine kinase 3 S homeolog): implicated via orthology, IEA based on NTRK3 (Hsa)
- slc3a2.L (solute carrier family 3 (amino acid transporter heavy chain), member 2 L homeolog): marker via orthology, IEA based on SLC3A2 (Hsa)
- kdm6a.L (lysine demethylase 6A L homeolog): implicated via orthology, IEA based on KDM6A (Hsa)
- slc7a5.L (solute carrier family 7 member 5 L homeolog): marker via orthology, IEA based on SLC7A5 (Hsa)
- xrn2.S (5'-3' exoribonuclease 2 S homeolog): implicated via orthology, IEA based on XRN2 (Hsa)
- kmt2c.L (lysine methyltransferase 2C L homeolog): implicated via orthology, IEA based on KMT2C (Hsa)
- atr.L (ATR serine/threonine kinase L homeolog): implicated via orthology, IEA based on ATR (Hsa)
- slc3a2.S (solute carrier family 3 (amino acid transporter heavy chain), member 2 S homeolog): marker via orthology, IEA based on SLC3A2 (Hsa)
- tp53.S (tumor protein p53 S homeolog): marker via orthology, IEA based on TP53 (Hsa)

Further genes annotated to more specific terms (4):
- mtus1.L (microtubule associated scaffold protein 1 L homeolog)
- mtus1.S (microtubule associated scaffold protein 1 S homeolog)
- uchl1.L (ubiquitin C-terminal hydrolase L1 L homeolog)
- uchl1.S (ubiquitin C-terminal hydrolase L1 S homeolog)

Disease: adenoid cystic carcinoma
An adenocarcinoma that is characterized by bands or cylinders of hyalinized or mucinous stroma separating or surrounded by nests or cords of small epithelial cells.
Identifier: DOID:0080202
Synonyms: adenocystic carcinoma; adenocystic carcinomas; adenoid cystic carcinomas; cylindroma; cylindromas
Parent terms: is a carcinoma; is a tonsil cancer
Child terms with annotated genes: salivary gland adenoid cystic carcinoma (4)
